Organism: Escherichia coli K-12
Source: Gene Ontology annotations
Aspect: molecular function
Evidence codes: IDA direct assay; IEA electronic annotation

Genes annotated directly (1):
- thiM: enables, IDA PMID:2542220; IDA PMID:26634770; IEA

GO term: hydroxyethylthiazole kinase activity
Catalysis of the reaction: 5-(2-hydroxyethyl)-4-methylthiazole + ATP = 4-methyl-5-(2-phosphoethyl)-thiazole + ADP + 2 H+.
Identifier: GO:0004417
Parent terms: is a kinase activity; is a phosphotransferase activity, alcohol group as acceptor
